Therapeutic Target Database, literature-reported target

Drugs by highest clinical status
Investigative: AMN082 (modulator (allosteric modulator)); MMPIP (modulator (allosteric modulator)); ADX71743 (modulator (allosteric modulator)); XAP044 (modulator (allosteric modulator)); MSOPPE (antagonist); PPG (agonist); MCCG (antagonist); LSP4-2022 (agonist); LSP1-2111 (agonist); MAP4 (antagonist); MPPG (antagonist); [3H]LY341495 (antagonist); alpha-methylserine-O-phosphate (antagonist); L-AP4 (agonist); (+)-MCPG (antagonist); (1S,3R)-ACPD (agonist); [3H]quisqualate (inhibitor); L-CCG-I (agonist); L-serine-O-phosphate (agonist)

Function: Ligand binding causes a conformation change that triggers signaling via guanine nucleotide-binding proteins (G proteins) and modulates the activity of down-stream effectors, such as adenylate cyclase. Signaling inhibits adenylate cyclase activity. G-protein coupled receptor for glutamate.
Class: GPCR glutamate
Synonyms: mGluR7; GPRC1G
Gene: GRM7
Target: Metabotropic glutamate receptor 7 (mGluR7)
